inflammasome
Homo sapiens, Harmonizome dataset GeneRIF Biological Term Annotations

Set type: biological term
Association: gene-biological term associations from literature-supported statements describing functions of genes
Measurement: association by literature curation

Genes (87):
FSTL1, HMGB1, MAP3K7, IL1A, NLRP2, PML, MAPK8, CASP1, GBP5, MEFV, IL1B, IFI16, P2RX7, IL37, FANCA, EDN1, MAPK1, UCP2, PANX1, IL23A, CARD8, NLRP6, CASP8, CTSB, PSTPIP1,
S100A8, MAVS, LEP, DUSP10, CLEC7A, DNM1L, AGER, MYD88, TLR8, NAIP, ITGA5, IL18, SREBF2, TLR7, CYBB, HCAR1, NLRP1, TLR2, ITGB1, AIM2, NLRC4, TRIM33, POPDC3, CLEC5A, MIR223,
NOD1, NLRP3, NOX4, NLRC5, CASP4, TNF, NOX1, SAA1, CASP5, RIPK3, EIF2AK2, SREBF1, CASP9, RIGI, TSLP, DHX33, NLRP12, P2RX4, CD36, PYCARD, S100A9, GPRC6A, DYSF, SYK, CYBA,
CXCL8, SNRNP70, CASR, HSPB8, DICER1, SQSTM1, RIPK1, IL1RN, NCF1, FANCC, APOE, CAMP
